# circRNA-FOXO3

Organism: Homo sapiens
Source: miEAA, NPInter mature

microRNAs (1):
hsa-miR-155-3p
